Organism: Rattus norvegicus
Source: Gene Ontology annotations
Aspect: molecular function
Evidence codes: IBA biological aspect of ancestor; IDA direct assay; IEA electronic annotation; ISO sequence orthology

Genes annotated directly (2):
- Lgals12 (galectin 12): enables, IBA; IEA; ISO
- Lgals1 (galectin 1): enables, IDA PMID:1955484; IBA

GO term: lactose binding
Binding to lactose, a disaccharide of glucose and galactose, the carbohydrate of milk.
Identifier: GO:0030395
Parent terms: is a disaccharide binding
